Set: GOBP_NEUTROPHIL_MEDIATED_IMMUNITY
Species: Mus musculus
Database: MSigDB 2026.2.Mm, GO biological process
Description: neutrophil mediated immunity
Exact source: GO:0002446

Members (47):
F2rl1, Nlrp6, Card9, Dao, Cd300lb, Jagn1, Lypd10, Mpo, Dnase1l3, Itgb2l, Slc11a1, Sell, Tusc2, Trem1, Cd177, Anxa3, Bcr, Syk, Pram1, Arg1, Myd88, Elane, Kmt2e, Cxcl5, Ncf1,
Abr, Ace, Irak4, Dnase1, Myo1f, Cxcl1, Itgb2, Spi1, Ptafr, Stx11, Lypd11, Stxbp2, F2, Scnn1b, Ctsg, Pomc, Lyst, Trem3, Itgam, Stxbp3, Pcyox1l, Wdr1
